Organism: Mus musculus
Source: Alliance of Genome Resources disease annotations
Evidence codes: IEA electronic annotation

Associated genes (16):
- Cd86 (CD86 antigen): implicated via orthology, IEA based on CD86 (Hsa)
- H2-Aa (histocompatibility 2, class II antigen A, alpha): implicated via orthology, IEA based on HLA-DQA1 (Hsa)
- Agt (angiotensinogen): implicated via orthology, IEA based on AGT (Hsa)
- Mefv (Mediterranean fever): implicated via orthology, IEA based on MEFV (Hsa)
- Kng2 (kininogen 2): marker via orthology, IEA based on KNG1 (Hsa)
- Kng1 (kininogen 1): marker via orthology, IEA based on KNG1 (Hsa)
- Il27 (interleukin 27): marker via orthology, IEA based on IL27 (Hsa)
- Plat (plasminogen activator, tissue): marker via orthology, IEA based on PLAT (Hsa)
- Il5 (interleukin 5): marker via orthology, IEA based on IL5 (Hsa)
- Ace (angiotensin I converting enzyme): implicated via orthology, IEA based on ACE (Hsa)
- Igf1 (insulin-like growth factor 1): marker via orthology, IEA based on IGF1 (Hsa)
- Hmox1 (heme oxygenase 1): marker via orthology, IEA based on HMOX1 (Hsa)
- Ccl12 (C-C motif chemokine ligand 12): marker via orthology, IEA based on CCL2 (Hsa) | implicated via orthology, IEA based on CCL2 (Hsa)
- Il1rn (interleukin 1 receptor antagonist): implicated via orthology, IEA based on IL1RN (Hsa)
- Pon1 (paraoxonase 1): implicated via orthology, IEA based on PON1 (Hsa)
- Ccl2 (C-C motif chemokine ligand 2): marker via orthology, IEA based on CCL2 (Hsa) | implicated via orthology, IEA based on CCL2 (Hsa)

Disease: IgA vasculitis
A hypersensitivity vasculitis that is characterized by purpura (purplish plaques), arthralgia, gastrointestinal upset, and/or glomerulonephritis, and may be related to increased immune response following an infection.
Identifier: DOID:11123
Synonyms: allergic purpura; Anaphylactoid Purpura; autoimmune purpura; Hemorrhagic Vasculitis; Henoch Purpura; Henoch-Schoenlein purpura
Parent terms: is a purpura; is a vascular hemostatic disease; is a hypersensitivity vasculitis
